GO term: cytoplasmic stress granule disassembly
Species: Xenopus laevis
Database: Gene Ontology annotations
Description: The disaggregation of a cytoplasmic stress granule into its constituent protein and RNA parts.
Identifier: GO:0035617
Parent terms: is a protein-RNA complex disassembly; is a organelle disassembly
Aspect: biological process
Evidence codes: ISS sequence or structural similarity

Genes annotated directly (3):
- faf2.L (Fas associated factor family member 2 L homeolog): acts upstream of or within, ISS
- faf2.S (Fas associated factor family member 2 S homeolog): acts upstream of or within, ISS
- vcp.S (valosin containing protein S homeolog): acts upstream of or within, ISS
